brachial plexus neuritis
Xenopus laevis, Alliance of Genome Resources disease annotations

A brachial plexus neuropathy that affects the chest, shoulder, arm and hand.

Identifier: DOID:3689
Synonyms: amyotrophic neuralgia; amyotrophic neuralgias; Brachial Neuralgia; brachial neuralgias; Brachial Neuritis; Cervico Brachial Neuralgia
Parent terms: is a neuritis; is a syndrome; is a brachial plexus neuropathy
Evidence codes: IEA electronic annotation

Associated genes (2):
- septin9.L (septin 9 L homeolog): implicated via orthology, IEA based on SEPTIN9 (Hsa)
- septin9.S (septin 9 S homeolog): implicated via orthology, IEA based on SEPTIN9 (Hsa)
